ctnnbl1
Homo sapiens, Harmonizome dataset GeneRIF Biological Term Annotations

catenin, beta like 1. The protein encoded by this gene is a component of the pre-mRNA-processing factor 19-cell division cycle 5-like (PRP19-CDC5L) protein complex, which activates pre-mRNA splicing and is an integral part of the spliceosome. The encoded protein is also a nuclear localization sequence binding protein, and binds to activation-induced deaminase and is important for antibody diversification. This gene may also be associated with the development of obesity. Alternative splicing results in multiple transcript variants. A pseudogene of this gene has been defined on the X chromosome. [provided by RefSeq, Jul 2013] (NCBI Entrez Gene Database, 56259)

Set type: biological term
Association: gene-biological term associations from literature-supported statements describing functions of genes
Measurement: association by literature curation

Genes (5):
AICDA CDC5L CTNNBL1 KPNA1 PRPF31
